Organism: Homo sapiens
Source: Probes & Drugs

Targets (6):
- NOS1 (nitric oxide synthase 1): biochemical pActivity 6.6; cellular pActivity 7.43
- CYP2D6 (cytochrome P450 family 2 subfamily D member 6 (gene/pseudogene)): biochemical pActivity 4.8
- NOS2 (nitric oxide synthase 2): inhibitor; biochemical pActivity 7.3; cellular pActivity 7.33
- LMNA (lamin A/C): biochemical pActivity 4.95
- CHRM1 (cholinergic receptor muscarinic 1): biochemical pActivity 5.07
- NOS3 (nitric oxide synthase 3): cellular pActivity 5.05

Compound: PIBTU
